JEKO1
Homo sapiens, Harmonizome dataset CCLE Cell Line Gene Mutation Profiles

Set type: cell line
Association: gene-cell line associations by mutation of gene in cell line
Measurement: gene mutation by hybrid capture sequencing

Genes (75):
AAK1, ADAM28, ADAMTS19, ADGRG4, AKAP12, ALPK1, ANAPC5, ATR, ATRX, AURKC, AXIN2, BRCA1, CACNB2, CCNA1, CCNE1, CD44, CDK14, CEP43, CHEK2, CLTCL1, CNTN6, DAPK2, EDNRA, EIF3A, ERCC6,
FGFR1, FLI1, FN1, GRIA3, GUCY2C, ILK, ITGA10, ITK, ITPR2, KAT6B, LRP1B, MAML2, MAML3, MAP2K1, MAP3K1, MAP3K14, MAP3K19, MAP3K4, MCL1, MCM3AP, MYO3B, NCAM1, NCOA3, NEK11, NEK3,
NIPBL, NPR1, NYNRIN, PAX3, PAXIP1, PDE4DIP, PIP5K1C, PLAG1, PRKDC, PTCH2, RB1, RECQL4, RPS6KA5, SP1, STK31, TENM1, TMPRSS2, TP63, TRIM33, TRPM6, TRPS1, TTN, UBE2O, VEGFC, WNK4
